type 1 diabetes mellitus 2
Rattus norvegicus, Rat Genome Database disease ontology annotations

A type 1 diabetes mellitus that has material basis in autosomal dominant inheritance of mutation of the INS gene on chromosome 11p15.5.

Identifier: DOID:0110741
Synonyms: IDDM2; insulin-dependent diabetes mellitus 2; T1D2
Parent terms: is a autosomal dominant disease; is a inherited metabolic disorder; is a type 1 diabetes mellitus
Evidence codes: ISO sequence orthology; ISS sequence or structural similarity

Genes annotated directly (3):
- Igf2 (insulin-like growth factor 2): ISS from MouseDO
- Ins2 (insulin 2): ISO from CTD; ISO from OMIM; ISO PMID:17911348; 1 more
- Lipc (lipase C, hepatic type): ISO from ClinVar PMID:12777476
